NHLH1 (nescient helix-loop-helix 1)
Homo sapiens, ChEA3 tissue library, colon

Content: genes co-expressed with the factor in samples of this tissue

Co-expressed genes (300):
SCRT2, FNDC5, SCRT1, PHF21B, SOX3, FAM181A, CACNG7, NKAIN1, GPC2, CELF3, DCX, PLPPR3, DPYSL4, RHBDL3, SEMA5B, FGFBP3, GDAP1L1, GDF3, DPYSL5, SPSB4, NEUROD4, TUBA1A, SLC32A1, TRAPPC13P1, RP11-216N14.5,
CRMP1, HES5, GNG3, NCAN, TUBB2B, ELAVL3, STMN4, CAMKV, IGLON5, RCOR2, NSG2, MEGF10, BTBD17, IGDCC3, ADGRA1, TTYH1, UNCX, IGFBPL1, VANGL2, P2RX3, CELSR2, MAP6, TMSB15A, IRX1, CNTN2,
PAX7, CRABP1, CHRNA4, LRRC4B, NKAIN4, SEPTIN3, TAGLN3, CCDC184, NEUROG1, PAX3, ROBO3, MAGEL2, TMEM151B, LAMP5, ACTL6B, TMEM196, INA, SLC6A5, SLIT1, FABP7, PDZD4, DCC, APC2, CRB2, STMN2,
PAX6, APLP1, GPR50, MSI1, WNT7A, PCBP4, LBX1, KIF5C, CNTFR, GSX2, BSN, PTPRZ1, ST8SIA2, ZIC4, LRRN1, SDK2, ARK2C, PTF1A, SLC17A6, NEUROG2, KIF5A, ATP1A3, GPR173, SYT4, ZIC3,
MAGED4B, SYT2, GAP43, MAP2, CRYGC, KIF1A, WNT7B, PCDH8, RFX4, HOXC10, SBK1, SLC7A3, TKTL1, FBLL1, MGAT5B, NCAM1, HOXB1, CRYGFP, PPP1R17, POU3F3, CRYGEP, MEX3A, SLITRK1, ARHGAP33, CRYGD,
PIANP, NACAD, DLL3, MYT1, NUDT10, CERS1, SOX1, CCDC140, SCUBE2, BEX1, ASTN1, RAB6B, GAD2, CTNND2, FIMP1, GRIA2, SALL2, MLLT11, ELAVL4, EFNB3, PLP1, LHX5, NES, BRSK1, ZNF423,
ZIC1, RND2, C6orf118, POU3F2, NHLH2, FAM219A, RGMA, DBX2, STOX2, RGS8, FAM131B, IRX3, DISP3, GPM6B, CENPVL1, RP11-141O19.1, SALL1, POU4F1, SYT11, SOX2, GDI1, MAGED4, DNER, LLGL1, KCNC1,
OTP, PRR36, LRRC55, TFAP2B, PNMA8A, CCDC160, CNIH2, CADM4, NLGN3, RIMS3, SHISA7, TUBB3, DRD2, MEIS3, MSANTD3-TMEFF1, FEZ1, ZDHHC22, TLCD3B, LINGO1, TMEM185AP1, BRSK2, XKR7, DLG4, HDAC6, CSPG5,
ENO2, TAFA5, TUBB4A, CACNG4, ASIC4, RAB3C, PJA1, AFF2, DBX1, KLHDC8A, NUDT11, EPHB1, GAREM2, LL0XNC01-240C2.1, SRRM4, GAL3ST3, RP11-546B8.6, PAK3, WASF3, HS6ST1, CDH20, ANOS1, MAPK8IP2, PTPRS, NNAT,
CTSLP4, PPFIA4, ZMYM3, NYAP1, EFS, NEFL, NREP, CDH4, PRSS3P2, PAX2, KRTAP21-1, VSTM2L, RTL5, RP3-403A15.5, CASKIN1, KIF3C, FAM171A2, HRH3, NAP1L3, EPHA3, MAGED1, MRPL9P1, KIF21B, CELSR3, SMOC1,
ADD2, SLC1A2, CDK5R1, SV2A, B4GALNT4, ARNT2, TMEFF1, ECEL1, FZD10, ANKRD13B, NLGN2, TTBK1, FGD1, C1QL4, TUBB, RPL10, DMRTC1B, CDKN1C, OR7E101P, CARMIL3, ZBTB12, MEX3B, C14orf132, GREB1, ANKRD6,
ADGRB2, PKIA, ROBO2, PALM, KLHL1, CASTOR3P, CLCN4, CPXM1, DNAJB5, MTCL3, IRX5, ADCYAP1R1, L1CAM, SORCS3, PHC1P1, SNAP25, ADAMTS7, AC009336.19, GRM2, MAGED2, ONECUT1, AC104131.1, STX1B, ST8SIA3, GUCA1A
